# VRK3 (VRK serine/threonine kinase 3)

Organism: Homo sapiens
Source: KEA3, Cheng.KSIN library
Content: kinase-substrate interactions compiled by Cheng and colleagues

Substrates (9):
- DAZAP1 (DAZ associated protein 1)
- EZH1 (enhancer of zeste 1 polycomb repressive complex 2 subunit)
- FEV (FEV transcription factor, ETS family member)
- HSFX1 (heat shock transcription factor family, X-linked 1)
- NOL7 (nucleolar protein 7)
- OLIG3 (oligodendrocyte transcription factor 3)
- SMUG1 (single-strand-selective monofunctional uracil-DNA glycosylase 1)
- ZIC4 (Zic family zinc finger 4)
- ZNF414 (zinc finger protein 414)
